GO term: squalene monooxygenase activity
Species: Dictyostelium discoideum
Database: Gene Ontology annotations
Description: Catalysis of the reaction: H+ + NADPH + O2 + squalene = (S)-2,3-epoxysqualene + H2O + NADP+.
Identifier: GO:0004506
Synonyms: squalene,NADPH:oxygen oxidoreductase (2,3-epoxidizing) activity
Parent terms: is a oxidoreductase activity, acting on paired donors, with incorporation or reduction of molecular oxygen, reduced flavin or flavoprotein as one donor, and incorporation of one atom of oxygen
Aspect: molecular function
Evidence codes: IBA biological aspect of ancestor; IEA electronic annotation

Genes annotated directly (1):
- sqle (squalene epoxidase): enables, IEA; IBA
